Organism: Homo sapiens
Source: miEAA, HMDD precursor

microRNAs (8):
hsa-mir-18a, hsa-mir-17, hsa-mir-19a, hsa-mir-92a-1, hsa-mir-21, hsa-mir-483, hsa-mir-20a, hsa-mir-19b-1

microRNA set: Perlman Syndrome
